# PMC3108053__F1

Organism: Homo sapiens
Source: Harmonizome dataset PFOCR Pathway Figure Associations 2023
Set type: pathway

Fanconi anemia pathway and ICL repair: implications for cancer therapy (Pathway Figure Optical Character Recognition, )

Genes (10):
- ATM (ATM serine/threonine kinase)
- ATR (ATR checkpoint kinase)
- FAAP100 (FA core complex associated protein 100)
- FAAP24 (FA core complex associated protein 24)
- FANCD2 (FA complementation group D2)
- FANCI (FA complementation group I)
- FANCL (FA complementation group L)
- RAD51C (RAD51 paralog C)
- UBE2T (ubiquitin conjugating enzyme E2 T)
- USP1 (ubiquitin specific peptidase 1)

Study: PMC3108053
Link: https://pfocr.wikipathways.org/figures/PMC3108053__F1.html
